# hepatocellular carcinoma (part 3 of 4)

Organism: Homo sapiens
Source: Rat Genome Database disease ontology annotations
Evidence codes: EXP inferred from experiment; HDA high-throughput direct assay; HEP high-throughput expression pattern; IAGP association of genotype and phenotype; IDA direct assay; IEA electronic annotation; IEP expression pattern; IGI genetic interaction; IMP mutant phenotype; ISO sequence orthology; ISS sequence or structural similarity; TAS traceable author statement

A liver carcinoma that has material basis in undifferentiated hepatocytes and located in the liver.

Genes annotated directly, continued:
- NRAP: IAGP from ClinVar PMID:25741868
- NRAS: disease progression, IGI PMID:21993994 | severity, IAGP PMID:30685691
- NRG1: IEP PMID:27514687 | disease progression, IEP PMID:17393520
- NRP1 (neuropilin 1): IAGP from ClinVar | disease progression, IEP PMID:25333267
- NT5C2: IAGP from ClinVar PMID:25741868
- NUF2: EXP from CTD PMID:28284560; IAGP from ClinVar | disease progression, IEP PMID:31933938 | treatment, IEP PMID:30653265
- NUP205: IAGP from ClinVar; IAGP from ClinVar PMID:25741868
- NUS1 (NUS1 dehydrodolichyl diphosphate synthase subunit): IAGP from ClinVar PMID:28492532
- NUSAP1: EXP from CTD PMID:28284560
- OBSL1: IAGP from ClinVar PMID:25741868
- OGDH (oxoglutarate dehydrogenase): IAGP from ClinVar; IAGP from ClinVar PMID:28492532
- OIT3: EXP from CTD PMID:28284560; IAGP from ClinVar
- OLFML2A (olfactomedin like 2A): EXP from CTD PMID:28284560; IAGP from ClinVar
- OLFML2B: EXP from CTD PMID:28284560
- ORC1 (origin recognition complex subunit 1): EXP from CTD PMID:28284560; IAGP from ClinVar
- OSBPL2: IAGP from ClinVar; IAGP from ClinVar PMID:24033266
- OTC: severity, IEP PMID:30901224
- P3H1: IAGP from ClinVar PMID:25741868
- P3H2: IAGP from ClinVar PMID:28492532
- PAFAH1B1: disease progression, IEP PMID:21569763
- PALB2: IAGP from ClinVar PMID:17200668
- PAMR1: EXP from CTD PMID:28284560
- PARK7: EXP from CTD PMID:21472284
- PARP1: EXP from CTD PMID:18695907; IAGP from ClinVar
- PBK: EXP from CTD PMID:28284560
- PC: IAGP from ClinVar PMID:25741868
- PCK1: EXP from CTD PMID:19363144; IAGP from ClinVar
- PCLAF: EXP from CTD PMID:28284560
- PCNA: treatment, ISO PMID:23219601; ISO PMID:25999787
- PDCD1: disease progression, IAGP PMID:27034168; IEP PMID:21912640
- PDGFB: EXP from CTD PMID:20506153
- PDGFRL: EXP from CTD; IAGP from ClinVar; IAGP from OMIM
- PDIA3: EXP from CTD PMID:21472284
- PDK4: EXP from CTD PMID:28003426
- PEX1: IAGP from ClinVar PMID:25741868
- PFAS: IEP PMID:6722784
- PFN2: IAGP from ClinVar | disease progression, IEP PMID:35693827
- PGD (phosphogluconate dehydrogenase): EXP from CTD PMID:19363144; IAGP from ClinVar
- PGK1: EXP from CTD PMID:21472284
- PGM2: IAGP from ClinVar; IAGP from ClinVar PMID:25741868
- PHB1: EXP from CTD PMID:21472284
- PHF6: IEP PMID:31329335 | exacerbates, IEP PMID:30888215
- PHKG2: IAGP from ClinVar; IAGP from ClinVar PMID:28492532
- PHLDA1: EXP from CTD PMID:28284560
- PIAS1: IAGP from ClinVar PMID:25741868
- PIGA: IAGP from ClinVar PMID:10087994
- PIGG: IAGP from ClinVar; IAGP from ClinVar PMID:25741868; IAGP from ClinVar PMID:28492532
- PIGN: IAGP from ClinVar; IAGP from ClinVar PMID:25741868
- PIGT: IAGP from ClinVar; IAGP from ClinVar PMID:25741868
- PIK3CA: EXP from CTD; IAGP from OMIM; IAGP from ClinVar PMID:15016963; 4 more | severity, IAGP PMID:24673525 | susceptibility, IAGP PMID:26823876 | treatment, ISO PMID:25999787
- PIK3CB (phosphatidylinositol-4,5-bisphosphate 3-kinase catalytic subunit beta): IAGP from ClinVar | treatment, ISO PMID:25999787
- PIK3CD: IAGP from ClinVar PMID:25741868
- PIK3R1: treatment, ISO PMID:25999787; ISO PMID:31801250
- PIK3R2: treatment, ISO PMID:25999787
- PIK3R3: treatment, ISO PMID:25999787
- PINX1: IAGP from ClinVar | disease progression, IAGP PMID:27221889
- PITPNM3: EXP from CTD PMID:28284560
- PITX1: EXP from CTD PMID:28284560
- PKD1L1: IAGP from ClinVar; IAGP from ClinVar PMID:25741868
- PKHD1: IAGP from ClinVar; IAGP from ClinVar PMID:16876319; IAGP from ClinVar PMID:25741868
- PKM: EXP from CTD PMID:19363144
- PKMYT1: EXP from CTD PMID:28284560; IAGP from ClinVar
- PKP1 (plakophilin 1): EXP from CTD PMID:21472284
- PLAC8: EXP from CTD PMID:28284560
- PLCG1: ameliorates, IMP PMID:30623526
- PLCG2: IAGP from ClinVar; IAGP from ClinVar PMID:25741868
- PLEC: IAGP from ClinVar; IAGP from ClinVar PMID:25741868; IAGP from ClinVar PMID:28492532
- PLG: IAGP from ClinVar; IAGP from ClinVar PMID:25741868
- PLK1: EXP from CTD PMID:28284560
- PLK4: IAGP from ClinVar; IEP PMID:21324136 | sexual dimorphism, ISO PMID:21324136
- PLOD3: IAGP from ClinVar; IEP PMID:29059470 | treatment, ISO PMID:29059470
- PLVAP (plasmalemma vesicle associated protein): EXP from CTD PMID:28284560
- PLXDC1: EXP from CTD PMID:28284560
- PLXNB1: IAGP from ClinVar; IAGP from ClinVar PMID:25741868
- PML: ameliorates, ISO PMID:26118777 | disease progression, IEP PMID:11511788 | exacerbates, ISO PMID:31144474
- PNKP: IAGP from ClinVar PMID:20118933
- PNPLA3: IAGP from ClinVar; IAGP PMID:21319195
- PNPT1: EXP from CTD PMID:21472284; IAGP from ClinVar
- POLE: IAGP from ClinVar PMID:25741868
- POLG: susceptibility, IAGP PMID:28457473
- POLR3A: IAGP from ClinVar; IAGP from ClinVar PMID:25741868
- PON1: IAGP from ClinVar | disease progression, IEP PMID:35693827
- POT1: IAGP from ClinVar PMID:25741868 | disease progression, IAGP PMID:23907815
- PPARA: susceptibility, IAGP PMID:19119483
- PPARG: EXP from CTD PMID:16374840 | severity, IEP PMID:27451128
- PPAT: ISO PMID:6327016
- PPP1R1A: EXP from CTD PMID:15010824
- PPP1R9A (protein phosphatase 1 regulatory subunit 9A): onset, ISO PMID:20935162
- PPP1R9B: IAGP from ClinVar | severity, IEP PMID:23591196
- PPP4R3C: EXP from CTD PMID:28284560
- PQBP1: IAGP from ClinVar PMID:25741868
- PRC1: EXP from CTD PMID:28284560
- PRDM1: IAGP from ClinVar PMID:27993330 | disease progression, IAGP PMID:31376415; IEP PMID:31100710
- PRDM5: IAGP from ClinVar PMID:25741868
- PRDX1: EXP from CTD PMID:27517622; IAGP from ClinVar
- PRDX2: EXP from CTD PMID:21472284
- PRDX6: EXP from CTD PMID:21472284; IAGP from ClinVar
- PREX2: IEP PMID:28000796; IEP PMID:31776854 | exacerbates, IEP PMID:25151370; IEP PMID:28205209
- PRKDC: IAGP from ClinVar; IAGP from ClinVar PMID:25741868
- PRKN: IAGP from ClinVar PMID:25741868 | severity, ISO PMID:28862485
- PRL: onset, IEP PMID:22392353
- PROM1: IAGP from ClinVar; ISO PMID:26569409
- PSMB8: IAGP from ClinVar; IAGP from ClinVar PMID:24033266
- PTCH1: disease progression, IEP PMID:22911366 | severity, IEP PMID:18538319
- PTEN: EXP from CTD PMID:27022031; IAGP from ClinVar PMID:16014636; IEP PMID:30690477; 2 more | exacerbates, IEP PMID:12115563; IEP PMID:12673720 | severity, IEP PMID:29303510 | treatment, ISO PMID:31801250
- PTGS1: IAGP from ClinVar PMID:25741868
- PTGS2: EXP from CTD PMID:11872629; IEP PMID:24759835; ISO PMID:18373278 | severity, IEP PMID:15800977 | susceptibility, IAGP PMID:24720952 | treatment, ISO PMID:25999787
- PTH1R: EXP from CTD PMID:28284560
- PTK2: EXP from CTD PMID:14578863; IAGP from ClinVar; ISO PMID:17203219
- PTPN13: IAGP from ClinVar PMID:25741868 | disease progression, HEP PMID:26801674 | susceptibility, IAGP PMID:16489062
- PTPRC: IAGP from ClinVar PMID:25741868
- PTPRO: IAGP from ClinVar PMID:25741868
- PTTG1: EXP from CTD PMID:28284560; IAGP from ClinVar
- PYCARD: EXP from CTD PMID:17471463
- PYGL: EXP from CTD PMID:2885971
- PYGM: IAGP from ClinVar PMID:25741868
- PYROXD1: IAGP from ClinVar PMID:25741868; IAGP from ClinVar PMID:28492532
- PZP: EXP from CTD PMID:28284560
- RAB3GAP2: IAGP from ClinVar; IAGP from ClinVar PMID:25741868
- RAC1: EXP from CTD PMID:18506888; IAGP from ClinVar | exacerbates, HEP PMID:33482578; IEP PMID:20522449
- RACGAP1: EXP from CTD PMID:28284560; IAGP from ClinVar PMID:25741868
- RAD21: IAGP from ClinVar | exacerbates, HEP PMID:28434945; IEP PMID:32596342 | susceptibility, HEP PMID:30698808 | treatment, IMP PMID:33251678
- RAD50: IAGP from ClinVar; IAGP from ClinVar PMID:16385572
- RAD52: onset, IEP PMID:31719794 | susceptibility, IAGP PMID:24729511
- RAD54L: EXP from CTD PMID:28284560; IAGP from ClinVar
- RARA: EXP from CTD PMID:18026104
- RB1: EXP from CTD PMID:12029619; IAGP from ClinVar; IAGP from ClinVar PMID:10882758; 2 more | treatment, ISO PMID:33841550
- RBM10: disease progression, IEP PMID:32572914
- RCAN1: EXP from CTD PMID:28284560
- RECQL: IMP PMID:18422747 | disease progression, IEP PMID:18422747
- REG3A: IEP PMID:10550309
- RET: severity, HEP PMID:28350084
- RGN: IAGP from ClinVar; ISO PMID:21683810
- RHEB: IAGP from ClinVar PMID:25741868
- RICTOR: IAGP from ClinVar; ISO PMID:29303510 | severity, IEP PMID:25371154
- RIGI: IAGP from ClinVar PMID:25741868
- RIT1: ameliorates, IMP PMID:31247273
- RNASEH2C: IAGP from ClinVar PMID:25500883
- RND3 (Rho family GTPase 3): EXP from CTD PMID:28284560
- RNF157: EXP from CTD PMID:28284560; IAGP from ClinVar
- RNF43: exacerbates, IMP PMID:23136185
- RNF6: disease progression, IEP PMID:30496760
- ROBO1 (roundabout guidance receptor 1): EXP from CTD PMID:28284560; IAGP from ClinVar
- RPGR: IAGP from ClinVar PMID:28492532
- RPS6: EXP from CTD PMID:21147110
- RPS6KA3: EXP from CTD PMID:22561517; IAGP from ClinVar
- RRM1: EXP from CTD PMID:18230555; IAGP from ClinVar
- RRM2: EXP from CTD PMID:18230555
- RSPO3 (R-spondin 3): EXP from CTD PMID:28284560; IAGP from ClinVar
- RTP3: EXP from CTD PMID:17693185
- RUMY2: EXP from CTD PMID:28284560; IAGP from ClinVar
- RUNX1: IEP PMID:17094378
- RUNX3: EXP from CTD PMID:28458013; IEP PMID:17094378
- RYR2: IAGP from ClinVar; IAGP from ClinVar PMID:24033266; IAGP from ClinVar PMID:25741868
- RYR3: IAGP from ClinVar; IAGP from ClinVar PMID:25741868 | disease progression, IAGP PMID:26309413
- S100A9: disease progression, IEP PMID:35693827
- SACK1D: EXP from CTD PMID:28284560
- SAMD11: IAGP from ClinVar; IAGP from ClinVar PMID:25741868
- SARDH: IAGP from ClinVar | severity, IEP PMID:30901224
- SBDS: IAGP from ClinVar PMID:12496757
- SCAP: EXP from CTD PMID:14563831
- SCD: EXP from CTD PMID:21147110
- SEC23B (SEC23 homolog B, COPII component): IAGP from ClinVar PMID:25741868
- SEC24D: IAGP from ClinVar PMID:25741868
- SEMA3C: IAGP from ClinVar; IAGP from ClinVar PMID:25741868
- SERAC1: IAGP from ClinVar; IAGP from ClinVar PMID:25741868
- SERPINA1: EXP from CTD PMID:21472284; IAGP from ClinVar PMID:10194472; IAGP from ClinVar PMID:16199547; 1 more
- SERPINA4: EXP from CTD PMID:19709125
- SERPINA7: IAGP from ClinVar PMID:28492532
- SERPINB5: disease progression, IEP PMID:26296971
- SERPINF1: IEP PMID:27748324
- SF3B1: IAGP from ClinVar; IDA PMID:29954402; ISO PMID:29954402 | disease progression, IEP PMID:33038489 | treatment, IMP PMID:33038489
- SF3B4 (splicing factor 3b subunit 4): IEP PMID:29059470; IMP PMID:30391496; ISO PMID:29059470 | severity, IEP PMID:30391496 | treatment, ISO PMID:29059470
- SFN: EXP from CTD PMID:21472284
- SFRP1: EXP from CTD PMID:28284560
- SH3GL1: EXP from CTD PMID:33838155
- SH3PXD2B: IAGP from ClinVar; IAGP from ClinVar PMID:25741868
- SHC1: IAGP from ClinVar; ISO PMID:15375560
- SHH: EXP from CTD PMID:26189965
- SIK2: EXP from CTD PMID:34491613; IAGP from ClinVar
- SIX1: severity, IEP PMID:17008870
- SKA1: EXP from CTD PMID:28284560
- SKA3: EXP from CTD PMID:28284560
- SKIC2: IAGP from ClinVar; IAGP from ClinVar PMID:17576681
- SKP2: EXP from CTD PMID:12717389; ISO PMID:19533683
- SLC17A5: IAGP from ClinVar PMID:25741868
- SLC22A1: EXP from CTD PMID:28284560
- SLC22A10: EXP from CTD PMID:28284560; IAGP from ClinVar
- SLC25A19: IAGP from ClinVar PMID:25741868
- SLC25A22: IAGP from ClinVar PMID:28492532
- SLC25A29: IAGP from ClinVar PMID:25741868
- SLC25A47 (solute carrier family 25 member 47): EXP from CTD PMID:28284560
- SLC26A3: IAGP from ClinVar PMID:28492532
- SLC26A6: EXP from CTD PMID:28284560; IAGP from ClinVar
- SLC27A5: IAGP from ClinVar PMID:28492532
- SLC2A1: EXP from CTD PMID:8364915
- SLC2A2: EXP from CTD PMID:8364915
- SLC35D1 (solute carrier family 35 member D1): IAGP from ClinVar; IAGP from ClinVar PMID:25741868
- SLC38A1: ameliorates, IMP PMID:26389641 | disease progression, IEP PMID:26389641
- SLC39A7 (solute carrier family 39 member 7): IAGP from ClinVar PMID:25741868
- SLC5A5: EXP from CTD PMID:15347726
- SLC7A5 (solute carrier family 7 member 5): ISO PMID:7532544 | ameliorates, IMP PMID:26389641 | disease progression, IEP PMID:23696029; IEP PMID:26389641
- SLCO1B3: disease progression, IEP PMID:21626360 | exacerbates, IEP PMID:32534581
- SLIT2: EXP from CTD PMID:19100240
- SMAD2: ISO PMID:18971187
- SMAD4: IEP PMID:22799322; IEP PMID:29924446; ISO PMID:18971187 | disease progression, IEP PMID:23922662
- SMAD7: IEP PMID:25602745
- SMAD9: IAGP from ClinVar PMID:25741868
- SMARCA4: IAGP from ClinVar; IAGP PMID:24556940
- SMARCAD1: IAGP from ClinVar PMID:25741868
- SMARCAL1: IAGP from ClinVar PMID:25741868
- SMARCB1: disease progression, IEP PMID:27111394
- SMARCC1: IAGP from ClinVar | ameliorates, IEP PMID:32514535
- SMC3: exacerbates, IMP PMID:29996118
- SMG9: severity, IEP PMID:34456727
- SMO: disease progression, IAGP PMID:25944162
- SNAI1: EXP from CTD PMID:35841383
- SNRPE: IAGP from ClinVar; IMP PMID:21688285
- SNW1: IAGP from ClinVar | severity, IEP PMID:23696020
- SNX14: IAGP from ClinVar PMID:28492532
- SNX27: EXP from CTD PMID:36029209; IAGP from ClinVar
- SOAT1: IAGP from ClinVar | exacerbates, HEP PMID:30814741
- SOAT2: IDA PMID:16274362
- SOCS1: IDA PMID:14614012; IDA PMID:15235874; ISO PMID:18843197 | treatment, IDA PMID:22318090
- SOCS2: EXP from CTD PMID:28284560
- SOCS3: EXP from CTD PMID:16831601
- SOD1: EXP from CTD PMID:33010264
- SOD2: EXP from CTD PMID:16767786; IAGP from ClinVar; IDA PMID:15869407; 1 more | disease progression, IEP PMID:27221200 | susceptibility, IAGP PMID:19731237
- SORD: IAGP from ClinVar PMID:25741868
- SOS1 (SOS Ras/Rac guanine nucleotide exchange factor 1): IAGP from ClinVar PMID:16199547
- SOS2: IAGP from ClinVar; IAGP from ClinVar PMID:25741868
- SOX30: disease progression, IEP PMID:30312695 | exacerbates, IDA PMID:30312695
- SP110: IAGP from ClinVar PMID:25741868
- SPAG9: IDA PMID:29344208
- SPC25: EXP from CTD PMID:28284560
- SPG11: IAGP from ClinVar; IAGP from ClinVar PMID:19466474
- SPG7: IAGP from ClinVar PMID:16534102
- SPINK1: IAGP from ClinVar PMID:10691414
- SPOCK1: IAGP from ClinVar | ameliorates, IDA PMID:30710422
- SPOP: exacerbates, IEP PMID:26156804; IMP PMID:33209975
- SPP1: IDA PMID:16047475 | disease progression, IEP PMID:35693827
- SPRTN (SprT-like N-terminal domain): EXP from CTD PMID:25261934; IAGP from ClinVar
- SRC: IAGP from ClinVar | disease progression, IEP PMID:9581679; ISO PMID:9581679
- SREBF1: EXP from CTD PMID:14563831; IAGP from ClinVar
- SREBF2: EXP from CTD PMID:21147110; IAGP from ClinVar
- SRF: IAGP from ClinVar; ISO PMID:9570363
- SRPK2: IAGP from ClinVar PMID:25741868
- SRPX: EXP from CTD PMID:28284560
- SRSF1: ISO PMID:23633480
- SRSF2: ISO PMID:32372053 | disease progression, IEP PMID:29278882 | treatment, IMP PMID:28082404
- SSX1: EXP from CTD PMID:28284560
- ST6GAL1: ISO PMID:9331085
- STAB2 (stabilin 2): EXP from CTD PMID:28284560
- STAT1 (signal transducer and activator of transcription 1): EXP from CTD PMID:22488367; IAGP from ClinVar
- STAT2 (signal transducer and activator of transcription 2): IAGP from ClinVar; IAGP from ClinVar PMID:25741868
- STAT3: IAGP from ClinVar PMID:25741868; ISO PMID:28100771
- STAT4: EXP from CTD PMID:23242368 | susceptibility, IAGP PMID:26745093
- STAT5A: ameliorates, ISO PMID:28100771
- STAT5B: ameliorates, IEP PMID:31485610 | exacerbates, IEP PMID:17047057
- STC2: disease progression, IEP PMID:35693827
- STIM1: IEP PMID:23211538
- STING1: IAGP from ClinVar PMID:25741868
- STMN1: EXP from CTD PMID:28284560 | disease progression, IEP PMID:28982915
- SURF1: IAGP from ClinVar PMID:10443880
- SVIL: IAGP from ClinVar PMID:25741868
- SYNE1: IAGP from ClinVar; IAGP from ClinVar PMID:25741868
- TACC3 (transforming acidic coiled-coil containing protein 3): EXP from CTD PMID:28284560; IAGP from ClinVar
- TAF1: IAGP from ClinVar PMID:25741868
- TAGLN2: EXP from CTD PMID:21472284
- TALDO1: EXP from CTD PMID:19436114; IAGP from ClinVar; IAGP from ClinVar PMID:25741868
- TATDN1: EXP from CTD PMID:21472284; IAGP from ClinVar
- TBX3: ISO PMID:33577921 | ameliorates, IEP PMID:22811581; IEP PMID:26922018 | disease progression, IEP PMID:30578408 | severity, IEP PMID:29295731
- TCF19: EXP from CTD PMID:28284560; IAGP from ClinVar
- TCIM: EXP from CTD PMID:28284560
- TCOF1: IAGP from ClinVar; IAGP from ClinVar PMID:25741868
- TEDC2 (tubulin epsilon and delta complex 2): EXP from CTD PMID:28284560
- TEK: ISO PMID:16951510
- TEP1: IAGP from ClinVar | disease progression, IAGP PMID:23907815 | susceptibility, IAGP PMID:27305982
- TERT: EXP from CTD PMID:16651430; IAGP from ClinVar PMID:23000435; IAGP from ClinVar PMID:28492532; 4 more | disease progression, IAGP PMID:23907815; IAGP PMID:25123086; IAGP PMID:26575952 | susceptibility, IAGP PMID:25339005; IAGP PMID:28416747 | treatment, IEP PMID:17175353
- TET1: IEP PMID:23671639
- TET2: HEP PMID:26366235 | ameliorates, IMP PMID:29331390; IMP PMID:33097695 | disease progression, IEP PMID:30070373 | severity, HEP PMID:33097695; IEP PMID:29331390
- TFPI2: EXP from CTD PMID:17464989
- TFR2: IAGP from ClinVar PMID:25741868
- TFRC: ISO PMID:16953838
- TGFA: EXP from CTD PMID:15565109; IAGP from ClinVar; ISO PMID:9060843
- TGFB1 (transforming growth factor beta 1): EXP from CTD PMID:9029167; ISO PMID:28100771
- TGFB2: EXP from CTD PMID:33010264
- TGFBR2: ISO PMID:14585397
- TGM3: EXP from CTD PMID:28284560
- TH: EXP from CTD PMID:21472284
- THEM4: EXP from CTD PMID:23392203
- THY1: EXP from CTD PMID:28284560
- TICRR: EXP from CTD PMID:28284560
- TIMD4: EXP from CTD PMID:28284560; IAGP from ClinVar
- TK1: EXP from CTD PMID:28284560
- TLR2: susceptibility, IAGP PMID:21500195; IAGP PMID:27183918; ISO PMID:22859216
- TLR3: disease progression, IEP PMID:23197495
- TLR4: EXP from CTD PMID:27022031; IAGP from ClinVar; IEP PMID:28578348 | susceptibility, IAGP PMID:21559380; IAGP PMID:25179842
- TLR7: EXP from CTD PMID:24990399; IAGP from ClinVar
- TLR9: EXP from CTD PMID:24990399; IEP PMID:18215354 | treatment, IMP PMID:24452201
- TMC1: IAGP from ClinVar; IAGP from ClinVar PMID:28492532
- TMEM237: IAGP from ClinVar; IAGP from ClinVar PMID:25741868
- TMEM67 (transmembrane protein 67): IAGP from ClinVar PMID:18327255
- TMEM70: EXP from CTD PMID:27914986; IAGP from ClinVar
- TMPO: IAGP from ClinVar; IAGP from ClinVar PMID:25741868
- TNF: EXP from CTD PMID:27022031; IAGP PMID:26890368 | disease progression, ISO PMID:26569409
- TNFAIP3: IEP PMID:29190981; IEP PMID:32015333 | ameliorates, IEP PMID:26538215 | sexual dimorphism, ISO PMID:27253414
- TNFSF10: EXP from CTD PMID:17326159
- TNFSF9: ISO PMID:17325342
- TNIK: disease progression, HEP PMID:25160513
- TNS2: IAGP from ClinVar; IAGP from ClinVar PMID:28492532
- TONSL: EXP from CTD PMID:28284560; IAGP from ClinVar
- TOP2A (DNA topoisomerase II alpha): EXP from CTD PMID:28284560; IAGP from ClinVar; IAGP from ClinVar PMID:28492532
- TOR1AIP1: IAGP from ClinVar PMID:25741868
- TP53: EXP from CTD PMID:17191126; IAGP from ClinVar; IAGP from OMIM; 22 more | treatment, ISO PMID:33841550
- TP73: IAGP from ClinVar; IEP PMID:14760085; IEP PMID:19664633; 1 more | exacerbates, IEP PMID:27359056 | treatment, IEP PMID:25371988
- TPO: IAGP from ClinVar PMID:25741868
- TPP2: IAGP from ClinVar; IAGP from ClinVar PMID:25741868
- TPX2: EXP from CTD PMID:28284560
- TRAF7: IAGP from ClinVar; IEP PMID:31730901 | treatment, IMP PMID:31730901
- TRAIP: EXP from CTD PMID:28284560
- TRAPPC9: IAGP from ClinVar; IAGP from ClinVar PMID:25741868
- TRIM24: EXP from CTD PMID:18026104
- TRIP13: EXP from CTD PMID:28284560
- TROAP: EXP from CTD PMID:28284560
- TSC1: EXP from CTD PMID:21499249; IAGP from ClinVar
- TSC2: IAGP from ClinVar | severity, IEP PMID:24119083
- TSLIG3C: IAGP from ClinVar; IAGP from ClinVar PMID:28492532
- TSLP: EXP from CTD PMID:28284560
- TSPY1: IEP PMID:16106251
- TST (thiosulfate sulfurtransferase): EXP from CTD PMID:21472284
- TTC36: EXP from CTD PMID:28284560
- TTK: EXP from CTD PMID:28284560; IAGP from ClinVar | disease progression, IEP PMID:35693827
- TTLL5: IAGP from ClinVar; IAGP from ClinVar PMID:16199547
- TTR (transthyretin): IAGP from ClinVar; IEP PMID:16240287; IEP PMID:28876464; 1 more | disease progression, IEP PMID:29534342
- TYMS: EXP from CTD PMID:18019677 | susceptibility, IAGP PMID:17659576
- UBASH3A: IAGP from ClinVar PMID:25741868
- UBD: EXP from CTD PMID:19363144
- UBE2C: EXP from CTD PMID:28284560
- UBE2E2: EXP from CTD PMID:27914986; IAGP from ClinVar
- UBE2T: EXP from CTD PMID:28284560
- UBR1: IAGP from ClinVar PMID:25741868
- UBR4: IAGP from ClinVar; IAGP from ClinVar PMID:25741868
- UBR5: IAGP from ClinVar | treatment, ISO PMID:32087767
- UCHL1: EXP from CTD PMID:18666234; IAGP from ClinVar
- UHRF1: EXP from CTD PMID:28284560; IAGP from ClinVar
- UMPS: EXP from CTD PMID:18230555
- UPB1: IAGP from ClinVar PMID:15385443
- UROC1: EXP from CTD PMID:28284560; IAGP from ClinVar
- USH1C: IAGP from ClinVar PMID:24033266
- USP18: IAGP from ClinVar PMID:25741868
- USP2: EXP from CTD PMID:21147110
- USP4: EXP from CTD PMID:35841383; IAGP from ClinVar
- VASN (vasorin): EXP from CTD PMID:25826090
- VAV1: ISO PMID:2064726
- VCAM1: EXP from CTD PMID:22922871
- VDR: IAGP from ClinVar; IAGP from ClinVar PMID:25741868; IDA PMID:29432829 | susceptibility, IAGP PMID:20572305; IAGP PMID:25541958
- VEGFA: IAGP from ClinVar; IEP PMID:18544126; IEP PMID:27338800; 1 more | disease progression, IEP PMID:16835748 | susceptibility, IAGP PMID:24445728 | treatment, IAGP PMID:28147320; IEP PMID:26930285; ISO PMID:18392108; 1 more
- VEGFC: IEP PMID:18544126
- VHL: disease progression, IEP PMID:31321740
- VIPR1: EXP from CTD PMID:28284560
- VPS13B: IAGP from ClinVar; IAGP from ClinVar PMID:16648375
- VPS13C: IAGP from ClinVar; IAGP from ClinVar PMID:25741868
- VPS33A: IAGP from ClinVar PMID:25741868
- VPS33B: IAGP from ClinVar PMID:25741868
- VPS45: IAGP from ClinVar; IAGP from ClinVar PMID:25741868
- VSIG4: EXP from CTD PMID:28284560
- WASHC5: IAGP from ClinVar; IAGP from ClinVar PMID:25741868
- WDFY3: IAGP from ClinVar; IAGP from ClinVar PMID:25741868
- WDR36 (WD repeat domain 36): IAGP from ClinVar; IAGP from ClinVar PMID:25741868; IAGP from ClinVar PMID:28492532
- WDR62: EXP from CTD PMID:28284560
- WDR76: EXP from CTD PMID:28284560
- WFS1: IAGP from ClinVar; IAGP from ClinVar PMID:12955714
- WHRN: IAGP from ClinVar PMID:25741868
- WNT2: susceptibility, IAGP PMID:28328801
- WRAP53: IEP PMID:26551349
- WRN: IAGP from ClinVar PMID:10069711
- XAGE1B (X antigen family member 1B): EXP from CTD PMID:28284560
- XDH (xanthine dehydrogenase): IAGP from ClinVar; IAGP from ClinVar PMID:25741868; ISO PMID:179860
- XPO1: ameliorates, IMP PMID:25030088 | exacerbates, IEP PMID:31371628 | treatment, ISO PMID:27013579
- XPO5: severity, IAGP PMID:24676133
- XRCC1 (X-ray repair cross complementing 1): IEA from GAD PMID:15118671 | disease progression, IAGP PMID:28927037 | severity, IAGP PMID:23534753; IAGP PMID:26918371; IAGP PMID:32334466 | susceptibility, IAGP PMID:14519756; IAGP PMID:19194663; IAGP PMID:22502666; 10 more
- YAP1: EXP from CTD PMID:29698666
- YARS1: IAGP from ClinVar; IAGP from ClinVar PMID:28492532
- YTHDF2 (YTH N6-methyladenosine RNA binding protein F2): EXP from CTD PMID:28104805
- YWHAZ: IAGP from ClinVar | severity, IEP PMID:27811373
- ZAP70: IAGP from ClinVar; IAGP from ClinVar PMID:28492532
- ZC3H12D: EXP from CTD PMID:34545456
- ZFHX3: IAGP from ClinVar | disease progression, IEP PMID:20534899 | severity, IMP PMID:32277050
- ZFP36: EXP from CTD PMID:28284560
- ZFPM2 (zinc finger protein, FOG family member 2): IAGP from ClinVar; IAGP from ClinVar PMID:25741868
- ZFYVE26: IAGP from ClinVar; IAGP from ClinVar PMID:25741868
- ZFYVE27: IAGP from ClinVar; IAGP from ClinVar PMID:16826525
- ZIC2: EXP from CTD PMID:28284560
- ZIC4: EXP from CTD PMID:28284560
- ZIC5: EXP from CTD PMID:28284560
- ZNF23: EXP from CTD PMID:21965783; IAGP from ClinVar
- ZWINT: EXP from CTD PMID:28284560; IAGP from ClinVar

Genes annotated directly: IAGP from ClinVar (4150):
A1BG AARS1 AASS AATF ABCA10 ABCA13 ABCA5 ABCA6 ABCA8 ABCA9 ABCB10 ABCB11 ABCB5 ABCB6 ABCC10 ABCC11 ABCC2 ABCC4 ABCC5 ABCF1 ABCF3 ABCG1 ABCG2 ABCG4 ABHD11
ABHD12B ABHD16A ABHD18 ABHD2 ABHD3 ABI1 ABITRAM ABLIM3 ABR ABTB1 ABTB3 ACAA1 ACAA2 ACAD9 ACADL ACADM ACAP2 ACAP3 ACAT2 ACBD3 ACBD6 ACE2 ACOT12 ACOT13 ACOT8
ACOX2 ACOX3 ACP1 ACP6 ACR ACSL1 ACSL3 ACSL5 ACSM2A ACSM5 ACSS2 ACTL6A ACTL8 ACTN1 ACTR1A ACTR3B ACTR8 ACVR1B ACY3 ADA ADAM10 ADAM17 ADAM19 ADAM2 ADAM23
ADAM32 ADAM8 ADAM9 ADAMTS12 ADAMTS15 ADAMTS16 ADAMTS18 ADAMTS19 ADAMTS20 ADAMTS6 ADAMTSL2 ADAP1 ADAR ADARB2 ADCK2 ADCK5 ADCY10 ADCY2 ADCY4 ADCY8 ADCYAP1 ADGRA2 ADGRB1 ADGRB2 ADGRD1
ADGRE1 ADGRE2 ADGRF5 ADGRG6 ADGRL4 ADGRV1 ADH1B ADH1C ADH5 ADH7 ADHFE1 ADIPOR1 ADPRHL1 ADPRS ADRM1 ADSS2 AFAP1L1 AFDN AFF1 AFM AGAP1 AGBL2 AGFG1 AGGF1 AGMO
AGPAT1 AGPS AGRN AGTPBP1 AGTRAP AGXT AGXT2 AHCTF1 AHI1 AHNAK AHR AHSG AIDA AIM2 AIRE AIRIM AK2 AK8 AKAP12 AKAP6 AKAP7 AKAP8 AKAP8L AKAP9 AKR1B15
AKR1C1 AKR1D1 AKR1E2 AKR7A2 AKT3 AL109918.1 ALAS1 ALDH16A1 ALDH1A1 ALDH1L1 ALDH1L2 ALDH4A1 ALDH5A1 ALDH8A1 ALDH9A1 ALDOB ALG13 ALG5 ALG6 ALKBH8 ALPK1 ALPK2 ALPL ALS2 ALS2CL
AMBP AMD1 AMDHD1 AMFR AMIGO2 AMMECR1L AMOTL1 AMY2B AMZ1 ANAPC1 ANAPC2 ANAPC5 ANGPTL4 ANK2 ANKAR ANKH ANKHD1-EIF4EBP3 ANKMY1 ANKRD11 ANKRD12 ANKRD13A ANKRD13C-DT ANKRD13D ANKRD17 ANKRD18A
ANKRD18B ANKRD30A ANKRD35 ANKRD36 ANKRD46 ANKRD52 ANKRD54 ANKRD55 ANKS1B ANKS6 ANKZF1 ANO2 ANO7 ANO9 ANP32E ANPEP ANTXR2 ANXA5 ANXA7 ANXA9 AOX1 AP1B1 AP1G2 AP2A2 AP2B1
AP2M1 AP3D1 AP4E1 APAF1 APBA2 APBB2 APBB3 APC2 APEH APEX2 APH1A APH1B APLF APOB APOD APOH APOM AQP3 AQP7 AQP8 AQP9 AQR ARAP3 ARB2A ARF1
ARFGAP1 ARFGEF1 ARFGEF3 ARFIP1 ARHGAP17 ARHGAP20 ARHGAP21 ARHGAP22 ARHGAP24 ARHGAP25 ARHGAP26 ARHGAP29 ARHGAP30 ARHGAP32 ARHGAP33 ARHGAP39 ARHGAP42 ARHGAP9 ARHGDIA ARHGEF10L ARHGEF11 ARHGEF12 ARHGEF16 ARHGEF18 ARHGEF19
ARHGEF33 ARHGEF6 ARID4B ARIH2 ARL11 ARL14EP ARL14EPL ARL4A ARL6 ARMC10 ARMC2 ARMC9 ARNT ARPC1A ARPC1B ARPC2 ARR3 ARRB1 ARSD ARSK ART3 ASAH1 ASAH2 ASAP1 ASAP2

Identifier: DOID:684
Synonyms: adult liver cancer; adult liver cancers; HCC; hepatocellular cancer; hepatocellular cancers; hepatocellular carcinomas
Parent terms: is a adenocarcinoma; is a liver carcinoma
Child terms with annotated genes: childhood hepatocellular carcinoma (1); Ruijs-Aalfs syndrome (1); fibrolamellar carcinoma (4); hepatocellular clear cell carcinoma (5); aflatoxins-related hepatocellular carcinoma (2); Hepatoblastoma Caused By Somatic Mutation (2)
